# EFHD2

Organism: Homo sapiens
Source: miEAA, miRTarBase mature

microRNAs (83):
- hsa-let-7a-5p
- hsa-let-7b-5p
- hsa-let-7c-5p
- hsa-let-7d-5p
- hsa-let-7e-5p
- hsa-let-7f-5p
- hsa-let-7g-5p
- hsa-let-7i-5p
- hsa-miR-101-5p
- hsa-miR-124-3p
- hsa-miR-1244
- hsa-miR-1247-5p
- hsa-miR-1271-5p
- hsa-miR-1276
- hsa-miR-128-1-5p
- hsa-miR-128-2-5p
- hsa-miR-1294
- hsa-miR-133a-3p
- hsa-miR-136-5p
- hsa-miR-140-5p
- hsa-miR-183-5p
- hsa-miR-199a-3p
- hsa-miR-199b-3p
- hsa-miR-202-3p
- hsa-miR-203b-5p
- hsa-miR-222-5p
- hsa-miR-2467-3p
- hsa-miR-27a-3p
- hsa-miR-27b-3p
- hsa-miR-2861
- hsa-miR-3129-5p
- hsa-miR-3145-3p
- hsa-miR-3184-5p
- hsa-miR-3190-3p
- hsa-miR-3202
- hsa-miR-329-5p
- hsa-miR-340-5p
- hsa-miR-34a-5p
- hsa-miR-3678-3p
- hsa-miR-376a-2-5p
- hsa-miR-3927-3p
- hsa-miR-411-5p
- hsa-miR-423-5p
- hsa-miR-4281
- hsa-miR-4304
- hsa-miR-4311
- hsa-miR-4316
- hsa-miR-4444
- hsa-miR-4458
- hsa-miR-4460
- hsa-miR-4464
- hsa-miR-4500
- hsa-miR-4533
- hsa-miR-4536-3p
- hsa-miR-4677-3p
- hsa-miR-4706
- hsa-miR-4748
- hsa-miR-4749-5p
- hsa-miR-4781-5p
- hsa-miR-513a-5p
- hsa-miR-517a-3p
- hsa-miR-517b-3p
- hsa-miR-517c-3p
- hsa-miR-583
- hsa-miR-6077
- hsa-miR-6090
- hsa-miR-6124
- hsa-miR-6509-5p
- hsa-miR-6718-5p
- hsa-miR-6732-5p
- hsa-miR-6735-3p
- hsa-miR-6768-3p
- hsa-miR-6772-3p
- hsa-miR-6811-3p
- hsa-miR-6825-5p
- hsa-miR-6831-5p
- hsa-miR-6847-5p
- hsa-miR-7-5p
- hsa-miR-759
- hsa-miR-766-5p
- hsa-miR-936
- hsa-miR-96-5p
- hsa-miR-98-5p
